# hsa-miR-548s

Organism: Homo sapiens
Source: Harmonizome dataset TargetScan Predicted Nonconserved microRNA Targets
Set type: microRNA
Association: target gene-microRNA associations predicted using nonconserved miRNA seed sequences
Measurement: association by computational motif search

Genes (555):
NPSR1 SCN2A DNAJB7 SLC39A8 ABCC12 SLC1A3 ZNF175 TEX35 RBL1 ZNF318 JRKL SORL1 CNOT10 PCDHB14 POP1 AVEN SMC3 CDH5 SLC30A5 PCDHB10 RAD54B DHX15 SLC35F3 EVA1A EBPL
PATE2 GJC3 CLIP1 PCDHB3 EDA2R SPHAR GTPBP4 PFDN1 WDR5B MB21D2 OAT CADPS2 SBSPON ADIG TLR5 SCG5 ZNF75D ATAD2 RBX1 STRBP CCPG1 BRI3 KCNJ15 LOC100132146 PLCB4
GDAP2 EPG5 C1orf94 DYNC1LI1 COA3 RPL32 ALG6 LINC01465 GMCL1 KCNE2 SLC36A2 RAG2 GCNT2 RECK ABCG1 FBLN1 FASTKD2 NSUN4 BRWD1 SLC47A1 CTSB UGT3A1 COASY ATG16L1 HAVCR2
RIOX2 MLLT10 PGAM5 BTN3A2 DBX2 RALGPS1 ZNF214 ESM1 FMNL3 RALGPS2 KIF7 GIGYF2 MYO3A RBIS CLEC7A PHF20L1 TLR8 MMRN2 CD3G MRAP2 ACTR8 TTPAL HSPBAP1 LOC100506422 COLQ
TMEM14EP GBP3 PTPN11 IL17A LRIG1 EGR1 NSUN2 ZNF382 SMUG1 MMACHC GLI2 LSP1 MMP16 CHN1 ZNF615 TM4SF4 GALNT15 NOTO NFX1 TMEM26 ENDOV ACTR6 PSMC2 CAV3 TES
ARHGAP30 SLC30A2 SH2D7 THAP5 SUCO CIITA POLR1B PLEKHB2 VXN GRIP1 PIGA ZNF431 ST6GALNAC2 ARL6 SERPINB13 GDPD5 PRKAR2B SERF2 EAF1 ATCAY SH2B1 TSPYL4 HSCB RAD54L2 SERINC1
ZC3H14 ERCC3 YIPF4 PHACTR1 BBS12 SAMD7 NIPAL1 SCARF2 ZRANB1 XPO4 FMR1 RHOBTB3 HCFC2 TAF1L SLC19A3 LILRB1 ADH4 TMEM38A MCM9 NDUFC2 OR51I2 TLCD4 VBP1 COL22A1 LRRC8C
OAS2 TNFSF10 BAG5 RTP1 LINC01588 TOR1B GORAB RTN4IP1 SOX1 WNT2 NCALD B3GNT2 SLC13A1 RBMXL1 E2F5 ECHDC1 TEP1 DEPDC1B VMAC TRIB2 WFDC8 MID2 LZTS1 GPANK1 DYRK3
ZNF277 MOB1B HPSE CCDC69 ARFIP2 MED18 MMP20 MAP4K5 TMEM87A TNFAIP1 ZNF483 GREM2 PAFAH1B2 OTUB2 KCNG3 GHR UBE3A TULP1 TNFRSF19 TBK1 AKAP12 KDM8 CIDEC CD207 ZNF541
VWA8 NEBL KANSL1 PMP2 AIRIM ENPP1 SRRM4 ZNF441 ATP6V0E1 UNC93A NET1 GJA4 DUSP4 MTX3 EIF1AY TMEM109 SAP30BP GALR1 NKX3-1 GUCY1B1 NUDT11 SOX5 SPATA19 ZNF227 RAD51
ARHGAP42 TAFAZZIN HMGA2 MOB3C MAN2B2 VEZT DCP2 FOXG1 VPS26C SSBP1 CBFB SERBP1 ZNF599 GATD1 LOC100507462 AREL1 MARVELD3 DPH2 TIMP4 BICD1 TRIM35 JPH2 NID2 SAP18 MED21
TPD52 SLC6A3 BORCS6 HMGXB3 ZDHHC18 TOR1AIP2 MCFD2 ZNF575 GLYCTK CCDC43 CBY1 ZNF526 GLUL PXT1 COIL RNF146 PPP6R3 EWSR1 AP2B1 ZBTB1 ADARB1 SLC6A15 FNDC7 PGM5 KIF14
ITGAL MUC15 CSNK1G3 CNOT6L THRB TCERG1 HECTD2 PTPN9 BCL2L10 INSC CILP SRP14 ING1 CTIF SLC6A6 IFITM10 ZIC1 CMPK1 ACP3 FRK KSR1 ACBD4 PNO1 GALC CYTH2
CD81 PGAP4 DCP1A POC1B ZNF69 SYNCRIP REG4 MON2 RASA3 PPP2R5B HMGCS1 TMEM161B HHEX COQ7 HYCC2 WSB2 ZNF24 PCDH10 EDC3 DCHS2 ALOX5AP SURF4 PDE1A TRPM1 C1orf50
GATM ZNF461 MOCS1 MRPL17 TMEM121B MAP7 CD5 PLCB1 TATDN2 A1CF LEPROTL1 KPTN RGL2 ZNF780A EEF1A1 NSRP1 USP53 CPPED1 IGSF23 DHCR24 LCN10 VPS26A ARL2BP ST6GALNAC1 CLTC
NT5E ZNF793 SLC16A6 SYS1 VCPIP1 PPAN CHMP2B ZNF16 ARSB ARSA CSDE1 NLN BPGM TULP4 DCLK1 GNA12 RASGRP1 FYB1 PIGX RASGRP4 SVBP CLK4 CCDC174 PMP22 DGKH
SLC38A4 NMNAT1 ODAPH CRCP OTOR ELOVL6 SLC35F1 G3BP1 PDE11A KRT73 NCBP2 AP1M1 PRORP PJA2 ANTXR1 NXPH2 GCC1 GCFC2 ICAM1 C1QBP USP43 ASXL3 SELENOT KANSL1L DST
HOXA10 ATF7IP HSPA5 POGZ CA5B FCHSD2 RNF187 DCX HSPA12A ZNF80 TAPT1 LOC100506688 WDR3 DENND10 RBAK FAM227A ENPP5 NANP ZNF763 CCDC80 RNF212 AKR1C1 EYA3 RCCD1 RAB9B
TCHP IGSF11 TRIM11 NAT16 HSF5 LUZP1 RBMXL2 AHNAK KIF23 GPR20 PRICKLE2 DDB2 OGG1 DCUN1D4 ZFP30 NECTIN1 ULBP1 C8orf44 PCGF3 CYSTM1 STS SLC18A2 ZNF292 PLS3 PRDX5
PSMF1 CHRNB4 RAB3D CSNK2A1 ACTR2 RBM3 DDX3Y CREB1 TMPPE GIMAP4 VASH2 UTRN CAPRIN1 PCSK6 ANKDD1A C6orf132 CUL3 KIF3A TAF1 PRR15L ZNF362 RTF1 AFDN P2RY2 SPDYE5
FAM177B SPDYE1 ARID3B TMEM67 PXMP4 SVEP1 MAMLD1 RPS20 PTPRB COX16 TOR1A CTTNBP2NL PNN ANAPC4 RNF121 FAM89B RNF2 LINC02915 SPDYE3 TEF SYNJ2BP-COX16 PCGF6 ZNF416 C1orf74 CCER1
LDB3 HCP5 NALCN GJB7 TMEM181 ZNF554 PIK3AP1 ACTG1 ERP27 DMXL1 DDX52 PTX3 MRPL52 TMX1 CNOT7 LCE1B UGT3A2 CKAP2 C3orf22 LAPTM5 NR4A2 PPA2 RSBN1 PMF1 ZNF561
NCR3LG1 SETD2 DCTN5 RPAIN SIAH2

Link: http://www.targetscan.org/cgi-bin/targetscan/vert_70/targetscan.cgi?mirg=hsa-miR-548s
